Organism: Arabidopsis thaliana
Source: Gene Ontology annotations
Aspect: biological process
Evidence codes: IMP mutant phenotype

Genes annotated directly (1):
- AT1G10390 (Nucleoporin autopeptidase): acts upstream of or within, IMP PMID:26989173

Further genes annotated to more specific terms (4):
CRY1, STO, BEE1, BIM1

GO term: regulation of shade avoidance
Any process that modulates the frequency, rate or extent of shade avoidance.
Identifier: GO:1902446
Parent terms: is a regulation of response to red or far red light
Regulates: regulates shade avoidance
Child terms with annotated genes: positive regulation of shade avoidance (4)
